Organism: Gallus gallus
Source: Gene Ontology annotations
Aspect: cellular component
Evidence codes: IDA direct assay; IEA electronic annotation

Genes annotated directly (3):
- MYH10: located in, IEA
- MYH9: located in, IEA
- MYL6: located in, IDA PMID:24072716

GO term: myosin II filament
A bipolar filament composed of myosin II molecules.
Identifier: GO:0097513
Parent terms: is a myosin filament
